inositol tetrakisphosphate 6-kinase activity (GO:0000825)
Homo sapiens, miEAA, GO Annotations indirect mature

microRNAs (63):
- hsa-miR-4537
- hsa-miR-1183
- hsa-miR-548d-5p
- hsa-miR-548ak
- hsa-miR-6073
- hsa-miR-548n
- hsa-miR-548bb-5p
- hsa-miR-548b-5p
- hsa-miR-8067
- hsa-miR-548j-5p
- hsa-miR-548ap-5p
- hsa-miR-3666
- hsa-miR-3916
- hsa-miR-559
- hsa-miR-4295
- hsa-miR-142-3p
- hsa-miR-583
- hsa-miR-203a-3p
- hsa-miR-548ab
- hsa-miR-548w
- hsa-miR-548a-5p
- hsa-miR-548ay-5p
- hsa-miR-218-5p
- hsa-miR-548aq-5p
- hsa-miR-301a-3p
- hsa-miR-421
- hsa-miR-5680
- hsa-miR-130a-3p
- hsa-miR-548c-5p
- hsa-miR-339-5p
- hsa-miR-3606-5p
- hsa-miR-548ad-5p
- hsa-miR-1276
- hsa-miR-548o-5p
- hsa-miR-454-3p
- hsa-miR-548ar-5p
- hsa-miR-921
- hsa-miR-1257
- hsa-miR-4790-3p
- hsa-miR-548y
- hsa-miR-519b-3p
- hsa-miR-519a-3p
- hsa-miR-548i
- hsa-miR-6124
- hsa-miR-6508-5p
- hsa-miR-519c-3p
- hsa-miR-335-5p
- hsa-miR-548h-5p
- hsa-miR-4311
- hsa-miR-4280
- hsa-miR-548g-3p
- hsa-miR-548as-5p
- hsa-miR-6744-5p
- hsa-miR-6872-3p
- hsa-miR-6859-5p
- hsa-miR-3125
- hsa-miR-548ae-5p
- hsa-miR-548am-5p
- hsa-miR-301b-3p
- hsa-miR-6746-3p
- hsa-miR-20b-3p
- hsa-miR-548au-5p
- hsa-miR-130b-3p
